Organism: Mus musculus
Source: Alliance of Genome Resources curated wild-type expression
Aspect: anatomical structure

Genes expressed here (1):
- Mybl1 (Myb proto-oncogene like 1): (TS19, RNA in situ) PMID:7813437

Structure: myelencephalon basal plate ventricular layer
Identifier: EMAPA:17091
Parent terms: is a myelencephalon ventricular layer; part of myelencephalon basal plate
